Organism: Candida parapsilosis CDC317
Source: Gene Ontology annotations
Aspect: biological process
Evidence codes: IEA electronic annotation

Genes annotated directly (1):
- DLH1 (recombinase): acts upstream of or within, IEA

Further genes annotated to more specific terms (2):
CPAR2_204410, RAD51

GO term: DNA strand invasion
The process in which the nucleoprotein complex (composed of the broken single-strand DNA and the recombinase) searches and identifies a region of homology in intact duplex DNA. The broken single-strand DNA displaces the like strand and forms Watson-Crick base pairs with its complement, forming a duplex in which each strand is from one of the two recombining DNA molecules.
Identifier: GO:0042148
Synonyms: Rad51-mediated strand invasion; strand invasion
Parent terms: is a DNA metabolic process; part of DNA recombination
Child terms with annotated genes: meiotic strand invasion (3)
